Set: Hemolytic-Uremic Syndrome
Species: Homo sapiens
Database: Harmonizome dataset HuGE Navigator Gene-Phenotype Associations
Description: Xref MGI. (Human Disease Ontology, DOID_12554)
Set type: phenotype
Association: gene-phenotype associations by automated GWAS curation
Measurement: genetic association by text-mining

Genes (68):
- C4BPA (complement component 4 binding protein alpha)
- C1QC (complement C1q C chain)
- CD93 (CD93 molecule)
- AGT (angiotensinogen)
- CFHR2 (complement factor H related 2)
- VSIG4 (V-set and immunoglobulin domain containing 4)
- CLU (clusterin)
- CFB (complement factor B)
- CD55 (CD55 molecule (Cromer blood group))
- MASP2 (MBL associated serine protease 2)
- ACE (angiotensin I converting enzyme)
- C6 (complement C6)
- C4BPB (complement component 4 binding protein beta)
- CR2 (complement C3d receptor 2)
- C3AR1 (complement C3a receptor 1)
- C1S (complement C1s)
- C8A (complement C8 alpha chain)
- CFP (complement factor properdin)
- MBL2 (mannose binding lectin 2)
- CR1 (complement C3b/C4b receptor 1 (Knops blood group))
- HLA-C (major histocompatibility complex, class I, C)
- CFHR5 (complement factor H related 5)
- MASP1 (MBL associated serine protease 1)
- CD59 (CD59 molecule (CD59 blood group))
- SERPINE1 (serpin family E member 1)
- BDKRB2 (bradykinin receptor B2)
- C1QB (complement C1q B chain)
- ITGB3 (integrin subunit beta 3)
- CFHR4 (complement factor H related 4)
- CARTPT (CART prepropeptide)
- HLA-DQB1 (major histocompatibility complex, class II, DQ beta 1)
- FLNB (filamin B)
- C8G (complement C8 gamma chain)
- C7 (complement C7)
- CFD (complement factor D)
- TAF1 (TATA-box binding protein associated factor 1)
- CFHR3 (complement factor H related 3)
- F2 (coagulation factor II, thrombin)
- AGTR1 (angiotensin II receptor type 1)
- C9 (complement C9)
- FCN1 (ficolin 1)
- C8B (complement C8 beta chain)
- C1R (complement C1r)
- RTP1 (receptor transporter protein 1)
- C3 (complement C3)
- C5 (complement C5)
- CFHR1 (complement factor H related 1)
- FCN3 (ficolin 3)
- HLA-B (major histocompatibility complex, class I, B)
- TARDBP (TAR DNA binding protein)
- IL2RA (interleukin 2 receptor subunit alpha)
- SERPING1 (serpin family G member 1)
- CFH (complement factor H)
- CD46 (CD46 molecule)
- ITGAM (integrin subunit alpha M)
- C1QA (complement C1q A chain)
- HLA-DRB1 (major histocompatibility complex, class II, DR beta 1)
- C2 (complement C2)
- TRAF1 (TNF receptor associated factor 1)
- HLA-A (major histocompatibility complex, class I, A)
- MTHFR (methylenetetrahydrofolate reductase)
- CFI (complement factor I)
- THBD (thrombomodulin)
- F5 (coagulation factor V)
- ITGA2 (integrin subunit alpha 2)
- GP1BA (glycoprotein Ib platelet subunit alpha)
- HLA-DRB4 (major histocompatibility complex, class II, DR beta 4)
- FCN2 (ficolin 2)
